GO term: mRNA 3'-end processing
Species: Sus scrofa
Database: Gene Ontology annotations
Description: Any process involved in forming the mature 3' end of an mRNA molecule.
Identifier: GO:0031124
Synonyms: mRNA 3' end processing
Parent terms: is a mRNA processing; is a RNA 3'-end processing
Child terms with annotated genes: mRNA 3'-end processing by stem-loop binding and cleavage (7); mitochondrial mRNA 3'-end processing (2); mRNA alternative polyadenylation (2); co-transcriptional mRNA 3'-end processing, cleavage and polyadenylation pathway (8)
Aspect: biological process
Evidence codes: IBA biological aspect of ancestor; IEA electronic annotation

Genes annotated directly (5):
- A0A287BMQ8: involved in, IBA; IEA
- MTPAP (mitochondrial poly(A) polymerase): involved in, IBA
- RPRD1B (regulation of nuclear pre-mRNA domain containing 1B): involved in, IBA; IEA
- RPRD2 (regulation of nuclear pre-mRNA domain containing 2): involved in, IBA
- TENT2 (terminal nucleotidyltransferase 2): involved in, IBA; IEA

Genes annotated directly: involved in, IEA (23):
A0A287B578, A0A4X1STL2, A0A5G2QKX6, A0A8W4FJX4, CDC73, CLP1, CPSF4, CPSF7, CSTF1, CSTF2, CSTF2T, CSTF3, F1RF63, LEO1, MBLAC1, NUDT21, PCF11, RPRD1A, SSU72, SYMPK, TUT1, WDR33, ZCCHC8

Further genes annotated to more specific terms (12):
ANGEL1, LSM11, ZNF473, CPSF2, SLBP, LSM10, CPSF3, ANGEL2, F1RF65, CPSF6, A0A8W4FAN2, LOC100515533
